Organism: Sus scrofa
Source: Gene Ontology annotations
Aspect: biological process
Evidence codes: IBA biological aspect of ancestor; IEA electronic annotation; ISS sequence or structural similarity

Genes annotated directly (4):
- ERMN (ermin): involved in, IBA
- FOXF1 (forkhead box F1): involved in, IEA
- I3LUB6: involved in, IEA
- TCF21 (transcription factor 21): involved in, ISS

Further genes annotated to more specific terms (33):
MMP14, RASIP1, SLIT2, HS3ST3A1, DLL4, CTSH, BTBD7, FOXD1, CTSZ, NKX2-1, VEGFA, COL4A1, ENG, SFRP2, HS3ST3B1, WT1, NRARP, MKS1, SOX9, SEMA3E, BMP4, TIE1, PKD1, MET, EPHA2,
EDNRA, FGF1, PAX2, SOX10, GDF2, TMEM59L, FGF10, LHX1

GO term: morphogenesis of a branching structure
The process in which the anatomical structures of branches are generated and organized. A branch is a division or offshoot from a main stem. Examples in animals would include blood vessels, nerves, lymphatics and other endothelial or epithelial tubes.
Identifier: GO:0001763
Synonyms: branching morphogenesis
Parent terms: is a anatomical structure morphogenesis; is a multicellular organismal process
Child terms with annotated genes: morphogenesis of a branching epithelium (34)
